ion transmembrane transport (GO:0034220)
Caenorhabditis elegans, WormEnrichr library GO Biological Process 2018

Set type: genes annotated to a Gene Ontology biological process

Genes (96):
unc-7, lgc-19, lgc-13, B0285.6, lgc-51, lgc-55, lgc-36, lgc-31, egl-36, lev-8, lgc-4, acc-1, acr-19, lgc-48, acr-15, lgc-21, lgc-20, exp-1, lgc-46, lgc-26, acc-2, lgc-30, unc-63, acr-20, acr-24,
lgc-1, lev-1, avr-14, glc-1, acr-14, unc-9, lgc-11, lgc-41, acr-21, unc-49, lgc-42, lgc-35, pbo-6, gab-1, lgc-49, lgc-5, lgc-58, acr-25, lgc-23, pbo-5, lgc-54, acr-11, tax-4, acr-18, lgc-29,
lgc-44, lgc-40, lgc-8, lgc-57, lgc-50, acc-4, avr-15, lgc-25, glc-3, lgc-24, lgc-53, acr-10, lgc-27, eat-6, lgc-10, unc-38, lgc-6, lgc-28, tax-2, cup-4, lgc-47, acr-16, lgc-38, lgc-34, lgc-12,
lgc-45, glc-4, F41E7.2, glc-2, lgc-43, lgc-9, slc-9B.1, acr-17, acc-3, lgc-14, eat-2, lgc-52, slc-9B.2, lgc-7, acr-12, lgc-39, acr-23, lgc-32, mod-1, lgc-37, lgc-56
